Organism: Homo sapiens
Source: Enrichr library CM4AI U2OS Protein Localization Assemblies
Set type: subunits of a protein complex or assembly
Resource: https://cm4ai.org/

Genes (210):
ADCK5, ALG8, AP5B1, AP5S1, ARHGAP29, ATRIP, ATXN10, BRAT1, BTAF1, CCAR2, CCNB2, CCNY, CD226, CD274, CD33, CD68, CDK5RAP3, CDS2, CIP2A, COG3, COG6, COMT, COMTD1, CUL9, DAGLB,
DCUN1D5, DDX20, DGKE, DNAAF5, DOCK1, DOCK5, DOP1B, DPY19L1, ECD, EEF1E1, EFNB1, EFNB2, EID1, EIF2B1, EIF2B2, EIF2B3, EIF2B4, EIF2B5, ELFN1, ELMO2, EPG5, ERAP1, EVI5L, EXOC2, EXOC4,
EXOC6, EXOC6B, EXOC7, EXOC8, FAM114A2, FANCA, FANCD2, FAXC, FHIP1A, FZD10, GBA2, GCN1, GEMIN2, GEMIN4, GEMIN8, GPR17, GPR180, HACL2, HEATR3, HEATR5B, HIP1R, HOOK3, IGSF8, IKBKB, IKBKG,
INIP, INTS12, INTS3, INTS4, IP6K1, IPO11, IPO7, IPO8, IPO9, IRF9, KIF14, KNTC1, KPNB1, LMBRD2, LTN1, MAD2L2, MDN1, MEN1, MIGA2, MLST8, MON2, MOSPD2, MROH1, MTOR, MUL1,
NAA35, NABP2, NBEAL1, NCAPD3, NCAPG2, NCAPH2, NCDN, NF1, NOC2L, NPHP4, NR2F1, NUP133, NUP37, NUP85, ORC4, ORC5, PBXIP1, PDS5A, PDS5B, PEX11B, PEX19, PEX3, PHKA1, PI4KA, PLAA,
PMEPA1, PPP2R5D, PPP2R5E, PPP4R1, PRKDC, PTPRD, RAD21, RANBP6, RB1, RDH10, RGPD1, RHOBTB3, RIGI, RIMOC1, RNF213, RUFY2, SAAL1, SATB2, SC5D, SCGN, SGPP1, SLC25A17, SLC39A6, SLC6A4, SMC1A,
SMC3, SMG1, SMG8, SMG9, SNAP47, SNF8, SNX25, SNX30, SPAG9, SPAST, SPG11, SSTR2, STAG2, STK17B, SYMPK, TBC1D22B, TBC1D9, TBC1D9B, TELO2, TEX2, TEX261, TFIP11, THADA, TMEM184A, TMEM258,
TMEM98, TMPO, TNPO1, TNPO2, TNPO3, TONSL, TPBG, TSG101, TSPAN2, TTC12, TTI1, TTI2, TXNRD1, UBXN8, UCKL1, UMPS, UNC13D, UNC45A, USP13, USP24, USP34, UTP20, VAC14, VDAC2, VPS33A,
VPS50, VPS51, XAB2, XPO4, XPO5, XPO6, XPOT, ZBED8, ZMYM1, ZW10

Gene set: INTRACELLULAR PROTEIN TRANSPORT AND DNA REPAIR
